tubulin deacetylase activity
Candida albicans SC5314, Gene Ontology annotations

Catalysis of the reaction: N-acetyl(alpha-tubulin) + H2O = alpha-tubulin + acetate.

Identifier: GO:0042903
Parent terms: is a hydrolase activity, acting on carbon-nitrogen (but not peptide) bonds, in linear amides; is a protein lysine deacetylase activity
Aspect: molecular function
Evidence codes: IDA direct assay

Genes annotated directly (1):
- HOS2 (histone deacetylase): enables, IDA PMID:25110576
